Organism: Homo sapiens
Source: Gene Ontology annotations
Aspect: cellular component
Evidence codes: IBA biological aspect of ancestor; IDA direct assay; IEA electronic annotation

Genes annotated directly (5):
- PHLDB1 (pleckstrin homology like domain family B member 1): is active in, IBA | located in, IDA (part of epiblast cell) PMID:23940118
- CLASP2 (cytoplasmic linker associated protein 2): is active in, IBA | located in, IDA (part of epiblast cell) PMID:23940118; IEA
- PKD2 (polycystin 2, transient receptor potential cation channel): located in, IDA PMID:10770959; IEA
- CLASP1 (cytoplasmic linker associated protein 1): is active in, IBA | located in, IDA (part of epiblast cell) PMID:23940118; IEA
- PHLDB2 (pleckstrin homology like domain family B member 2): is active in, IBA | located in, IDA (part of epiblast cell) PMID:23940118

GO term: basal cortex
The region that lies just beneath the plasma membrane on the basal edge of a cell.
Identifier: GO:0045180
Parent terms: is a cell cortex region; part of basal part of cell
